Organism: Mus musculus
Source: RegNetwork

Targets (3):
Tbp, Taf1b, Taf1c

Regulator: Taf1a (TATA-box binding protein associated factor, RNA polymerase I, A)
